Curated Gene Ontology annotations of one organism
Evidence codes: IDA direct assay

alpha-humulene 10-hydroxylase activity (molecular function, GO:0102068)
- CYP71BA1 (Alpha-humulene 10-hydroxylase): enables, IDA PMID:20730551

sesquiterpene biosynthetic process (biological process, GO:0051762)
- CYP71BA1: involved in, IDA PMID:20730551

Organism: Zingiber zerumbet
